# paternal imprinting

Organism: Mus musculus (genes given as human orthologs)
Source: Harmonizome dataset MPO Gene-Phenotype Associations
Set type: phenotype
Association: gene-phenotype associations from phenotyping studies of knockout mice
Measurement: association by various assays depending on phenotype

establishment of heritable alterations in the activity of a gene that depend on whether it passed through the paternal germline, but that are not encoded by DNA itself (Mammalian Phenotype Ontology, MP_0003123)

Genes (14):
ASCL2, AXIN1, CDKN1C, CITED1, G6PD, GNAS, GRB10, H19, HELLS, MEG3, PHLDA2, PLAC1, RASGRF1, UBE3A

Link: http://www.informatics.jax.org/searches/Phat.cgi?id=MP:0003123
